Organism: Homo sapiens
Source: GenCC gene-disease validity submissions

Genes (2):
- RAB3GAP2 (RAB3 GTPase activating non-catalytic protein subunit 2): supportive (autosomal recessive, Orphanet) PMID:23420520
- RAB3GAP1 (RAB3 GTPase activating protein catalytic subunit 1): supportive (autosomal recessive, Orphanet) PMID:23420520

Disease: cataract-intellectual disability-hypogonadism syndrome
Identifier: MONDO:0008929
